# POU2F2 (POU class 2 homeobox 2) (part 1 of 4)

Organism: Homo sapiens
Source: GTRD 20.06
Method: at least one ChIP-seq meta-cluster of the factor in the promoter, -1000 to +100 bp from the transcription start site

Bound genes (11956):
A1BG, A1BG-AS1, AAAS, AAGAB, AAK1, AAMP, AANAT, AAR2, AARS1, AARS2, AARSD1, AASDHPPT, AATBC, AATF, ABCA11P, ABCA15P, ABCA17P, ABCA3, ABCA5, ABCA6, ABCA7, ABCB6, ABCB7, ABCB8, ABCB9,
ABCC11, ABCC12, ABCD2, ABCD3, ABCD4, ABCF1, ABCF2, ABCF3, ABHD10, ABHD11, ABHD12, ABHD17B, ABHD17C, ABHD18, ABHD2, ABHD5, ABI1, ABI2, ABITRAM, ABL1, ABL2, ABLIM1, ABLIM2, ABLIM3, ABR,
ABRACL, ABRAXAS1, ABRAXAS2, ABT1, ABTB1, ABTB2, AC000372.1, AC002310.2, AC002470.1, AC003092.1, AC003991.1, AC004053.1, AC004803.1, AC004817.1, AC004839.2, AC004895.1, AC004908.2, AC005224.1, AC005229.4, AC005332.1, AC005332.4, AC005342.1, AC005523.1, AC005537.1, AC005540.1,
AC005606.2, AC005618.1, AC005696.1, AC005757.1, AC005759.1, AC005779.2, AC006026.3, AC006058.3, AC006116.5, AC006116.9, AC006157.1, AC006299.1, AC006449.1, AC006449.6, AC006460.1, AC006581.1, AC007029.1, AC007250.1, AC007513.1, AC007610.2, AC007639.1, AC007663.3, AC007686.3, AC007795.1, AC007881.3,
AC007923.4, AC007950.2, AC007952.4, AC008035.1, AC008115.1, AC008149.1, AC008280.3, AC008443.4, AC008507.2, AC008569.1, AC008572.1, AC008667.3, AC008667.4, AC008686.1, AC008735.2, AC008750.5, AC008763.1, AC008764.6, AC008764.7, AC008870.1, AC008897.2, AC009126.1, AC009127.1, AC009133.2, AC009133.4,
AC009309.1, AC009403.2, AC009542.1, AC009630.2, AC009812.1, AC009961.1, AC010271.2, AC010273.2, AC010319.3, AC010319.5, AC010445.1, AC010487.3, AC010654.1, AC010761.2, AC010761.4, AC010761.5, AC010980.1, AC011445.2, AC011450.1, AC011455.1, AC011466.1, AC011498.1, AC011511.3, AC011773.1, AC011815.1,
AC011815.2, AC011840.3, AC012306.2, AC012313.7, AC012313.9, AC012358.3, AC012368.1, AC012615.1, AC013394.1, AC013553.3, AC013565.3, AC013762.1, AC015712.7, AC015795.1, AC015802.4, AC015813.1, AC015849.2, AC015871.4, AC015912.3, AC016027.1, AC016168.1, AC016257.1, AC016405.2, AC016526.4, AC016700.3,
AC016738.1, AC016773.1, AC016831.1, AC016876.3, AC017083.1, AC017100.1, AC017104.3, AC018450.1, AC018607.1, AC018761.2, AC019131.1, AC020659.2, AC020765.2, AC020910.5, AC020922.4, AC021016.3, AC021678.2, AC022098.2, AC022098.4, AC022146.2, AC022154.1, AC022182.1, AC022364.1, AC022509.4, AC022726.1,
AC022778.1, AC022784.3, AC022784.6, AC022916.1, AC023389.1, AC025048.1, AC025162.2, AC025262.1, AC025287.2, AC025370.1, AC025437.4, AC025580.3, AC025766.1, AC026191.1, AC026202.2, AC026202.3, AC026355.3, AC026691.1, AC026803.2, AC027031.2, AC027644.3, AC034102.3, AC034102.6, AC034198.2, AC034238.2,
AC044849.1, AC048341.2, AC051619.4, AC051619.8, AC053503.5, AC055811.3, AC058791.1, AC064801.1, AC064807.3, AC064836.3, AC068205.2, AC068389.2, AC068418.1, AC068724.1, AC068831.6, AC068898.1, AC069185.1, AC069209.1, AC069213.1, AC069234.4, AC073263.2, AC073288.2, AC073896.4, AC073957.1, AC074032.1,
AC074044.1, AC074286.1, AC074327.1, AC078778.1, AC079171.1, AC079305.1, AC079305.3, AC079336.1, AC079610.1, AC080013.5, AC080078.1, AC083843.2, AC083880.1, AC084018.2, AC084082.1, AC084125.1, AC084291.1, AC087239.1, AC087289.2, AC087388.1, AC087392.5, AC087623.2, AC087752.3, AC090340.1, AC090360.1,
AC090527.3, AC090559.2, AC090607.5, AC090617.1, AC090844.2, AC091132.2, AC091212.1, AC091271.1, AC091564.6, AC092119.3, AC092120.1, AC092279.1, AC092295.1, AC092422.1, AC092431.1, AC092944.1, AC093010.2, AC093010.3, AC093074.1, AC093152.1, AC093249.2, AC093424.1, AC093484.2, AC093503.1, AC093512.1,
AC093865.1, AC093904.1, AC093915.1, AC096649.1, AC096745.2, AC097713.1, AC099343.2, AC099508.1, AC099524.1, AC099541.1, AC099552.3, AC100778.3, AC100791.2, AC100793.2, AC100835.1, AC103591.3, AC103724.3, AC103952.1, AC104187.1, AC104435.2, AC104564.2, AC104662.2, AC104984.1, AC105020.6, AC105137.2,
AC106028.2, AC106028.4, AC106739.1, AC106874.1, AC107074.1, AC108058.1, AC108136.1, AC108463.2, AC108868.2, AC110058.1, AC110769.1, AC110769.2, AC111170.1, AC112219.2, AC112220.2, AC114271.1, AC114488.3, AC114956.1, AC114956.3, AC115618.1, AC115619.1, AC117473.1, AC118553.1, AC118658.1, AC120024.1,
AC121761.2, AC122688.2, AC125494.1, AC126696.1, AC126763.1, AC127002.2, AC128687.2, AC129492.2, AC130343.2, AC131971.1, AC132872.1, AC132872.2, AC133550.3, AC133961.1, AC134043.2, AC134349.1, AC134682.1, AC134772.1, AC135048.2, AC135048.3, AC135050.5, AC135178.4, AC135782.2, AC135782.3, AC135803.1,
AC136475.5, AC136475.7, AC137590.2, AC137630.3, AC138207.4, AC139149.1, AC139530.1, AC142472.1, AC145207.2, AC145285.3, AC145285.6, AC211476.2, AC233992.3, AC242426.2, AC242426.3, AC243571.2, AC243585.2, AC243773.2, AC243960.1, AC245014.3, AC245052.1, AC245140.2, ACAA1, ACAA2, ACACA,
ACAD10, ACAD11, ACAD9, ACADM, ACADSB, ACADVL, ACAP2, ACAP3, ACAT1, ACAT2, ACBD3, ACBD4, ACBD5, ACCS, ACD, ACER3, ACIN1, ACKR2, ACKR3, ACLY, ACOT13, ACOT2, ACOT7, ACOT8, ACOT9,
ACOX1, ACOX3, ACOXL, ACOXL-AS1, ACP2, ACSF3, ACSL1, ACSL3, ACSS1, ACTA2, ACTB, ACTG1, ACTL6A, ACTMAP, ACTN1, ACTN3, ACTN4, ACTR10, ACTR1A, ACTR1B, ACTR2, ACTR3, ACTR3B, ACTR3C, ACTR6,
ACTR8, ACVR1B, ACVR2A, ACVR2B, ACY1, ACYP2, AD000671.3, ADA, ADA2, ADAM10, ADAM11, ADAM15, ADAM17, ADAM22, ADAM8, ADAM9, ADAMTS13, ADAMTS17, ADAMTS6, ADAMTS7P4, ADAP1, ADAP2, ADAR, ADARB1, ADARB2,
ADAT1, ADAT2, ADAT3, ADCK5, ADCY7, ADD1, ADD3, ADGRB2, ADGRD1, ADGRE3, ADGRE5, ADGRF3, ADGRG1, ADGRG5, ADGRG7, ADGRL1, ADGRL1-AS1, ADGRV1, ADH5, ADH6, ADHFE1, ADIPOR1, ADIPOR2, ADK, ADNP,
ADNP2, ADO, ADPGK, ADPRH, ADPRHL1, ADPRM, ADPRS, ADRA2B, ADRM1, ADSL, ADSS1, ADSS2, AEBP2, AEN, AF111167.1, AF129408.1, AF213884.3, AFF1, AFF3, AFF4, AFF4-DT, AFG2A, AFG2B, AFG3L1P, AFG3L2,
AFMID, AFTPH, AGA, AGAP3, AGBL2, AGBL3, AGBL5, AGBL5-AS1, AGER, AGFG1, AGFG2, AGGF1, AGK, AGK-DT, AGL, AGMAT, AGO1, AGO2, AGO3, AGPAT2, AGPAT3, AGPAT5, AGPS, AGPS-DT, AGRN,
AHCTF1, AHCY, AHCYL1, AHCYL2, AHDC1, AHI1, AHI1-DT, AHRR, AHSA1, AICDA, AIDA, AIFM1, AIG1, AIM2, AIMP1, AIMP2, AIRIM, AJ009632.2, AJUBA, AK2, AK3, AK6, AK7, AK9, AKAP1,
AKAP1-DT, AKAP10, AKAP13, AKAP17A, AKAP19, AKAP2, AKAP3, AKAP7, AKAP8, AKAP8L, AKAP9, AKIP1, AKIRIN1, AKIRIN2, AKNA, AKR1A1, AKR1B15, AKR1D1, AKT1, AKT1S1, AKT2, AKT3, AKTIP, AL008718.2, AL009181.1,
AL020997.2, AL021878.2, AL022157.1, AL022313.2, AL023803.3, AL023806.1, AL031056.1, AL031123.2, AL031432.3, AL031665.2, AL031848.1, AL031848.2, AL033528.2, AL034428.1, AL035427.1, AL049597.2, AL049780.2, AL050403.2, AL078612.1, AL080276.2, AL109614.1, AL109811.4, AL117379.1, AL118558.3, AL121672.1,
AL121829.2, AL121845.4, AL121904.1, AL121906.2, AL121929.1, AL132857.1, AL133396.2, AL135818.1, AL135905.1, AL136301.1, AL136361.1, AL136368.1, AL137779.1, AL137802.2, AL137856.1, AL138762.1, AL138831.1, AL138831.2, AL138895.1, AL139035.1, AL139099.4, AL139246.5, AL139288.1, AL139412.1, AL139807.1,
AL157392.3, AL157813.1, AL158152.2, AL158817.1, AL158832.1, AL158835.2, AL160004.1, AL160291.1, AL160408.2, AL161421.1, AL161668.1, AL161729.2, AL161756.1, AL161772.1, AL161937.1, AL162253.1, AL162591.2, AL353708.1, AL353708.3, AL353771.1, AL353801.3, AL354707.1, AL354892.1, AL354919.2, AL355001.2,
AL355076.2, AL355472.2, AL356488.2, AL357033.3, AL357054.4, AL357314.1, AL358472.4, AL358933.1, AL359649.1, AL359710.1, AL359711.2, AL359878.1, AL360012.1, AL360270.3, AL365273.1, AL365295.1, AL365436.2, AL390066.1, AL390816.1, AL391834.2, AL391863.2, AL392172.1, AL442128.2, AL445490.1, AL451085.1,
AL451137.2, AL512380.2, AL512625.2, AL513314.1, AL513412.1, AL583722.2, AL590714.1, AL590787.1, AL590867.1, AL591222.1, AL592295.4, AL596087.3, AL596094.1, AL627171.1, AL645608.1, AL645608.8, AL645939.4, AL645941.1, AL691403.2, AL691482.3, AL731577.2, AL732314.6, AL807740.1, ALAD, ALAS1,
ALDH16A1, ALDH18A1, ALDH1A2, ALDH1A3-AS1, ALDH1B1, ALDH3B2, ALDH5A1, ALDH9A1, ALDOA, ALDOC, ALG1, ALG10, ALG10B, ALG11, ALG13, ALG1L9P, ALG2, ALG3, ALG5, ALG8, ALG9, ALKBH1, ALKBH2, ALKBH3, ALKBH4,
ALKBH5, ALKBH6, ALKBH7, ALLC, ALMS1, ALOX5, ALOX5AP, ALPK1, ALYREF, AMACR, AMBRA1, AMD1, AMDHD1, AMDHD2, AMER1, AMIGO3, AMMECR1, AMMECR1L, AMN1, AMN1-AS1, AMOT, AMPD2, AMPD3, AMZ2, AMZ2P1,
ANAPC1, ANAPC10, ANAPC11, ANAPC13, ANAPC15, ANAPC16, ANAPC2, ANAPC4, ANAPC5, ANAPC7, ANGEL1, ANGEL2, ANGPTL6, ANK1, ANK2, ANKFY1, ANKHD1, ANKHD1-DT, ANKHD1-EIF4EBP3, ANKIB1, ANKLE2, ANKMY1, ANKMY2, ANKRD10, ANKRD11,
ANKRD12, ANKRD13A, ANKRD13C, ANKRD13C-DT, ANKRD13D, ANKRD17, ANKRD17-DT, ANKRD23, ANKRD26, ANKRD28, ANKRD31, ANKRD33B, ANKRD34A, ANKRD36, ANKRD36B, ANKRD37, ANKRD39, ANKRD40, ANKRD44, ANKRD46, ANKRD54, ANKRD55-AS1, ANKS3, ANKZF1, ANLN,
ANO10, ANO7, ANO8, ANO9, ANP32A, ANP32B, ANP32E, ANTKMT, ANTXR2, ANXA11, ANXA2, ANXA2R, ANXA3, ANXA4, ANXA5, ANXA6, ANXA7, AOAH, AOPEP, AOX1, AP000345.2, AP000347.2, AP000432.1, AP000769.2, AP000781.1,
AP000786.1, AP000892.1, AP000936.1, AP000944.1, AP001062.1, AP001062.2, AP001062.3, AP001107.2, AP001107.3, AP001107.5, AP001160.2, AP001160.3, AP001178.1, AP001180.2, AP001189.4, AP001189.5, AP001267.2, AP001269.4, AP001412.1, AP001432.1, AP001437.1, AP001469.3, AP001972.1, AP002358.1, AP002433.1,
AP002478.2, AP002807.1, AP002856.3, AP003068.1, AP003472.2, AP003774.1, AP004609.3, AP005131.2, AP005329.3, AP005482.2, AP1AR, AP1B1, AP1G1, AP1G2, AP1M1, AP1S1, AP1S3, AP2A1, AP2A2, AP2B1, AP2S1, AP3B1, AP3B2, AP3M2, AP3S1,
AP3S2, AP4B1, AP4E1, AP4M1, AP4S1, AP5Z1, APAF1, APBA1, APBA3, APBB1, APBB1IP, APBB2, APBB3, APC, APEH, APELA, APEX1, APEX2, APH1A, APH1B, API5, APIP, APLF, APLP2, APMAP,
APOBEC3B, APOBEC3C, APOBEC3D, APOBEC3G, APOBEC3H, APOBEC4, APOBR, APOC1, APOL1, APOL2, APOL3, APOLD1, APOOL, APP, APP-DT, APPL2, APRT, APTR, APTX, AQP1, AQR, ARAF, ARAP1, ARAP2, ARAP2-AS1,
ARB2A, ARCN1, AREL1, ARF1, ARF4, ARF6, ARFGAP1, ARFGAP3, ARFGEF2, ARFIP1, ARFIP2, ARFRP1, ARG2, ARGLU1, ARHGAP1, ARHGAP11A, ARHGAP11B-DT, ARHGAP15, ARHGAP17, ARHGAP19, ARHGAP19-SLIT1, ARHGAP21, ARHGAP22, ARHGAP24, ARHGAP25,
ARHGAP26, ARHGAP30, ARHGAP31, ARHGAP31-AS1, ARHGAP4, ARHGAP40, ARHGAP42, ARHGAP45, ARHGAP9, ARHGDIA, ARHGDIB, ARHGDIG, ARHGEF1, ARHGEF12, ARHGEF17, ARHGEF2, ARHGEF3, ARHGEF37, ARHGEF39, ARHGEF7, ARHGEF9, ARID1A, ARID1B, ARID2, ARID3A,
ARID3B, ARID4A, ARID4B, ARID5A, ARID5B, ARIH1, ARIH2, ARK2N, ARL1, ARL14EP, ARL15, ARL16, ARL2BP, ARL2BPP10, ARL3, ARL4D, ARL5A, ARL5B, ARL6IP1, ARL6IP4, ARL6IP5, ARL6IP6, ARL8B, ARMC1, ARMC10,
ARMC6, ARMC7, ARMC8, ARMC9, ARMCX2, ARMCX5, ARMCX5-GPRASP2, ARMCX6, ARMH1, ARMH3, ARMH4, ARNT, ARPC1A, ARPC1B, ARPC2, ARPC3, ARPC4, ARPC4-TTLL3, ARPC5, ARPC5L, ARPP19, ARRB2, ARRDC1, ARRDC2, ARRDC3,
ARRDC3-AS1, ARSB, ARSG, ARSK, ART5, ARV1, ARVCF, ASAH1, ASAP1, ASB1, ASB13, ASB16-AS1, ASB2, ASB8, ASCC1, ASCC2, ASCC3, ASF1A, ASF1B, ASGR1, ASH1L, ASH2L, ASL, ASNS, ASNSD1,
ASPH, ASPHD1, ASPHD2, ASPM, ASPSCR1, ASTE1, ASTL, ASTN2, ASXL2, ATAD1, ATAD2, ATAD2B, ATAD3A, ATAD3B, ATAD5, ATAT1, ATE1, ATF1, ATF2, ATF3, ATF4, ATF5, ATF6, ATF6-DT, ATF6B,
ATF7-NPFF, ATF7IP, ATF7IP2, ATG10, ATG12, ATG13, ATG14, ATG16L1, ATG16L2, ATG2A, ATG3, ATG4A, ATG4B, ATG4C, ATG4D, ATG5, ATG7, ATG9A, ATIC, ATL1, ATL2, ATM, ATN1, ATOSB, ATOX1,
ATP10D, ATP11B, ATP11C, ATP13A1, ATP13A2, ATP13A3, ATP13A4, ATP1A1, ATP1A1-AS1, ATP1A3, ATP1B1, ATP1B2, ATP1B3, ATP23, ATP2A2, ATP2A3, ATP2B1, ATP2B1-AS1, ATP2B4, ATP2C1, ATP5F1A, ATP5F1B, ATP5F1C, ATP5F1D, ATP5F1E,
ATP5IF1, ATP5MC1, ATP5MC2, ATP5MC3, ATP5ME, ATP5MF, ATP5MF-PTCD1, ATP5MJ, ATP5MK, ATP5PB, ATP5PBP1, ATP5PD, ATP5PF, ATP5PO, ATP6AP1, ATP6AP1-DT, ATP6AP2, ATP6V0A1, ATP6V0A2, ATP6V0C, ATP6V0CP3, ATP6V0D1-DT, ATP6V0E1, ATP6V1A, ATP6V1B2,
ATP6V1C1, ATP6V1C2, ATP6V1D, ATP6V1E1, ATP6V1E2, ATP6V1F, ATP6V1G1, ATP6V1G2, ATP6V1G2-DDX39B, ATP6V1H, ATP7A, ATP7B, ATP8A1, ATP8B1-AS1, ATP8B3, ATP9B, ATPAF1, ATPAF2, ATPSCKMT, ATR, ATRN, ATRX, ATXN1, ATXN10, ATXN1L,
ATXN2, ATXN2L, ATXN3, ATXN7L1, ATXN7L2, ATXN7L3B, AUH, AUNIP, AUP1, AURKA, AURKAIP1, AURKB, AUTS2, AVL9, AVPR2, AXDND1, AXIN1, AXIN2, AZGP1, AZGP1P2, AZIN1, B2M, B3GALNT2, B3GALT4, B3GALT6,
B3GALT9, B3GLCT, B3GNT2, B3GNT7, B4GALNT1, B4GALT1, B4GALT4, B4GALT5, B4GALT6, B4GALT7, B4GAT1, B4GAT1-DT, B9D1, B9D2, BABAM1, BACC1, BAD, BAG1, BAG2, BAG3, BAG4, BAG5, BAG6, BAIAP2, BAIAP2-DT,
BAIAP3, BANF1, BANK1, BANP, BAP1, BARD1, BASP1, BASP1-AS1, BATF, BATF2, BAX, BAZ1A, BAZ1A-AS1, BAZ1B, BAZ2A, BAZ2B, BBC3, BBIP1, BBLN, BBOF1, BBS1, BBS10, BBS2, BBS4, BBS7,
BBS7-DT, BBS9, BBX, BCAP29, BCAR1, BCAR3, BCAS2, BCAS4, BCAT2, BCCIP, BCDIN3D, BCDIN3D-AS1, BCKDHA, BCKDHB, BCKDK, BCL10, BCL11A, BCL2, BCL2A1, BCL2L1, BCL2L11, BCL2L12, BCL2L13, BCL2L2, BCL2L2-PABPN1,
BCL3, BCL6, BCL7B, BCL7C, BCL9, BCL9L, BCLAF1, BCORL1, BDH2, BDNF-AS, BDP1, BECN1, BEGAIN, BEND7, BET1, BET1L, BFAR, BFSP2, BGLAP, BHLHE22, BHLHE40, BHLHE40-AS1, BICD1, BICRAL, BIN3,
BIRC2, BIRC3, BIRC5, BISPR, BIVM, BKGD, BLCAP, BLK, BLM, BLMH, BLNK, BLOC1S1, BLOC1S2, BLOC1S3, BLOC1S4, BLOC1S5, BLOC1S5-TXNDC5, BLOC1S6, BLTP1, BLTP2, BLTP3B, BLTP3B-DT, BLVRA, BLZF1, BMF,
BMI1, BMP2K, BMP2K-DT, BMP6, BMPR1A, BMPR2, BMS1, BMS1P4, BMS1P4-AGAP5, BNIP1, BNIP3, BNIP3L, BOC, BOD1, BOD1L1, BOLA1, BOLA3, BOLA3-DT, BORA, BORCS5, BORCS7, BORCS8, BPGM, BPHL, BPI,
BPNT1, BPNT2, BPTF, BRAF, BRAP, BRCA1, BRCA2, BRCC3, BRD10, BRD2, BRD3, BRD3OS, BRD7P2, BRD8, BRD9, BRF1, BRF2, BRI3, BRIP1, BRIX1, BRK1, BRME1, BRMS1, BRMS1L, BROX,
BRPF1, BRPF3, BRSK1, BRWD1, BRWD3, BSCL2, BSDC1, BSG, BST2, BTAF1, BTBD1, BTBD10, BTBD19, BTBD6, BTBD7, BTBD9, BTD, BTF3, BTF3L4, BTG1, BTG2, BTG2-DT, BTG3, BTG3-AS1, BTK,
BTN2A1, BTNL12P, BTRC, BUB1, BUB1B, BUB3, BUD13, BUD13-DT, BUD23, BUD31, BX284668.6, BX323046.1, BX539320.1, BX890604.1, BYSL, BZW1, BZW1-AS1, BZW2, C10orf143, C10orf88, C10orf95-AS1, C11orf24, C11orf58, C11orf65, C11orf68,
C11orf71, C11orf98, C12orf42, C12orf43, C12orf57, C12orf60, C12orf76, C14orf119, C14orf93, C15orf40, C15orf61, C15orf62, C16orf46, C16orf54, C16orf86, C16orf95, C16orf95-DT, C17orf67, C17orf75, C18orf32, C18orf54, C19orf12, C19orf25, C19orf38, C19orf44,
C19orf47, C19orf48P, C19orf53, C19orf73, C1D, C1GALT1, C1GALT1C1, C1orf105, C1orf122, C1orf159, C1orf174, C1orf216, C1orf35, C1orf50, C1orf52, C1orf53, C1orf74, C1QBP, C1R, C1RL, C1RL-AS1, C21orf91, C22orf23, C22orf39, C22orf46P,
C2CD2, C2CD2L, C2CD3, C2CD4A, C2CD5, C2orf42, C2orf68, C2orf76, C2orf92, C3, C3orf38, C3orf62, C3orf86P, C4orf33, C4orf36, C5AR1, C5orf15, C5orf22, C5orf24, C5orf34, C5orf58, C5orf63, C6orf120, C6orf47, C6orf52,
C6orf62, C6orf89, C7orf25, C8G, C8orf33, C8orf44, C8orf76, C8orf82, C8orf88, C9orf163, C9orf40, C9orf43, C9orf72, C9orf78, C9orf85, CA13, CA2, CA5B, CA5BP1, CAAP1, CAB39, CAB39L, CABLES1, CABLES2, CACFD1,
CACNA1D, CACNA1E, CACNA2D4, CACNB3, CACNG6, CACTIN, CACYBP, CAD, CADM1, CALCOCO1, CALCOCO2, CALCRL, CALHM2, CALHM6, CALM1, CALM2, CALM3, CALR, CALR3, CAMK1D, CAMK2D, CAMK2G, CAMKMT, CAMLG, CAMTA2,
CAND1, CANT1, CANX, CAP1, CAP1P2, CAPG, CAPN10, CAPN10-DT, CAPN12, CAPN14, CAPN3, CAPN7, CAPN8, CAPNS1, CAPRIN1, CAPRIN2, CAPS2, CAPZA1, CAPZA2, CAPZB, CARD11, CARD16, CARD19, CARD8, CARD8-AS1,
CARD9, CARF, CARHSP1, CARHSP1-DT, CARM1, CARMIL2, CARMIL3, CARNMT1, CARS1, CARS2, CASC11, CASC2, CASC3, CASD1, CASKIN2, CASP1, CASP10, CASP3, CASP6, CASP8, CASP9, CASTOR3P, CAT, CATIP-AS1, CATSPER2P1,
CATSPERD, CATSPERE, CATSPERG, CAV1, CBFA2T2, CBFA2T3, CBFB, CBLL1, CBLL1-AS1, CBLN3, CBR3-AS1, CBX1, CBX3, CBX3P2, CBX4, CBX5, CBX8, CBY1, CC2D1A, CC2D1B, CCAR1, CCAR2, CCDC102A, CCDC102B, CCDC106,
CCDC107, CCDC116, CCDC117, CCDC12, CCDC121, CCDC122, CCDC124, CCDC125, CCDC127, CCDC13, CCDC134, CCDC137, CCDC138, CCDC14, CCDC142, CCDC144CP, CCDC146, CCDC15, CCDC150, CCDC152, CCDC157, CCDC159, CCDC163, CCDC167, CCDC174,
CCDC18, CCDC182, CCDC186, CCDC191, CCDC194, CCDC22, CCDC24, CCDC25, CCDC28A, CCDC28A-AS1, CCDC28B, CCDC3, CCDC30, CCDC32, CCDC34, CCDC38, CCDC42, CCDC43, CCDC47, CCDC51, CCDC57, CCDC59, CCDC6, CCDC61, CCDC66,
CCDC69, CCDC7, CCDC71, CCDC77, CCDC80, CCDC82, CCDC85A, CCDC86, CCDC87, CCDC88A, CCDC88B, CCDC88C, CCDC9, CCDC90B, CCDC91, CCDC92, CCDC92B, CCDC93, CCDC97, CCDC9B, CCL15, CCL17, CCL22, CCL25, CCL3,
CCL3-AS1, CCL3L3, CCL4, CCL5, CCNA2, CCNB1, CCNB2, CCNB3, CCNC, CCND1, CCND2, CCND3, CCNDBP1, CCNE1, CCNE2, CCNG1, CCNG2, CCNH, CCNI, CCNI2, CCNJ, CCNJL, CCNK, CCNL1, CCNL2,
CCNT1, CCNT2, CCNYL1, CCP110, CCPG1, CCR1, CCR12P, CCR5AS, CCR7, CCRL2, CCS, CCSER1, CCT2, CCT4, CCT5, CCT6A, CCT6B, CCT6P1, CCT6P3, CCT7, CCT8, CCZ1, CCZ1B, CCZ1P1, CD101-AS1,
CD163L1, CD164, CD19, CD1D, CD200, CD22, CD27-AS1, CD274, CD28, CD2BP2, CD300LB, CD320, CD36, CD37, CD38, CD4, CD40, CD44, CD46, CD48, CD52, CD53, CD55, CD58, CD63,
CD68, CD69, CD70, CD72, CD74, CD79A, CD79B, CD80, CD81, CD82, CD83, CD86, CD8A, CD99, CD99L2, CD99P1, CDADC1, CDC123, CDC16, CDC20, CDC20-DT, CDC23, CDC25A, CDC25B, CDC25C,
CDC26, CDC27, CDC34, CDC37, CDC37L1, CDC37L1-DT, CDC40, CDC42, CDC42BPB, CDC42EP3, CDC42SE1, CDC42SE2, CDC50A, CDC6, CDC73, CDCA2, CDCA3, CDCA4, CDCA5, CDCA7L, CDCA8, CDH13-AS2, CDH24, CDHR1, CDIN1,
CDIP1, CDIPT, CDIPTOSP, CDK1, CDK10, CDK11A, CDK11B, CDK12, CDK13, CDK14, CDK16, CDK17, CDK19, CDK2, CDK4, CDK5R1, CDK5RAP1, CDK5RAP2, CDK5RAP3, CDK6, CDK6-AS1, CDK7, CDK8, CDKAL1, CDKL1,
CDKL3, CDKL5, CDKN1A, CDKN1C, CDKN2A, CDKN2AIP, CDKN2B-AS1, CDKN2C, CDKN2D, CDKN3, CDNF, CDPF1, CDR2, CDR2-DT, CDR2L, CDS2, CDV3, CDYL, CEACAM1, CEACAM19, CEACAM21, CEBPB, CEBPZ, CEBPZOS, CELF1,
CELF2, CELF6, CEMIP2, CEMP1, CENATAC, CENPA, CENPB, CENPBD1P, CENPC, CENPE, CENPF, CENPH, CENPK, CENPL, CENPM, CENPN, CENPO, CENPP, CENPQ, CENPS, CENPS-CORT, CENPT, CENPU, CENPW, CENPX,
CEP104, CEP120, CEP128, CEP131, CEP135, CEP164, CEP170, CEP192, CEP20, CEP250, CEP290, CEP350, CEP43, CEP55, CEP57, CEP63, CEP68, CEP72, CEP78, CEP83, CEP83-DT, CEP85, CEP85L, CEP89, CEP95,
CEP97, CEPT1, CEROX1, CERS5, CERS6, CERT1, CES2, CETN3, CETN3-AS1, CFAP126, CFAP20, CFAP251, CFAP276, CFAP298, CFAP298-TCP10L, CFAP36, CFAP410, CFAP418, CFAP43, CFAP52, CFAP53, CFAP54, CFAP57, CFAP58, CFAP58-DT,
CFAP69, CFAP69P1, CFAP70, CFAP96, CFAP97, CFAP99, CFDP1, CFL1, CFL1P1, CFL2, CFLAR, CFLAR-AS1, CFP, CGAS, CGGBP1, CHAC2, CHAF1B, CHAMP1, CHCHD1, CHCHD10, CHCHD2, CHCHD2P1, CHCHD3, CHCHD5, CHCHD7,
CHCT1, CHD1, CHD1L, CHD2, CHD4, CHD6, CHD7, CHD8, CHD9, CHEK1, CHEK2, CHERP, CHFR, CHI3L2, CHIC2, CHILL1, CHIT1, CHKA, CHLSN, CHM, CHML, CHMP1A, CHMP1B, CHMP2A, CHMP2B,
CHMP3, CHMP4A, CHMP4B, CHMP5, CHMP6, CHMP7, CHORDC1, CHP1, CHPF2, CHRAC1, CHROMR, CHST14, CHST7, CHSY1, CHTF8, CHTOP, CHURC1, CHURC1-FNTB, CIAO1, CIAO2A, CIAO2B, CIAO3, CIAPIN1, CIB1, CIB2,
CIC, CIDECP1, CIITA, CILK1, CILP, CIMAP1B, CIMAP1C, CIMAP3, CIMIP5, CINP, CIP2A, CIPC, CIRBP, CIRBP-AS1, CIRSR, CISD1, CISD2, CISD3, CISTR, CIT, CITED2, CIZ1, CKAP2, CKAP2-DT, CKAP4,
CKAP5, CKLF, CKLF-CMTM1, CKMT2-AS1, CKS1B, CKS2, CLASP1, CLASP2, CLASRP, CLCC1, CLCN3, CLCN6, CLCN7, CLDN12, CLDN14, CLDN14-AS1, CLDND1, CLDND1-AS1, CLDND2, CLEC16A, CLEC17A, CLEC2D, CLEC4OP, CLEC7A, CLECL1P,
CLHC1, CLIC1, CLIC4, CLIC5, CLINT1, CLIP1, CLIP4, CLK1, CLK2, CLK3, CLK4, CLN3, CLN5, CLN8, CLNK, CLNS1A, CLOCK, CLP1, CLPB, CLPP, CLPTM1, CLPTM1L, CLPX, CLSPN, CLSTN1,
CLSTN3, CLTA, CLTB, CLTC, CLUH, CLYBL, CMAHP, CMC2, CMC4, CMPK2, CMTM3, CMTR1, CMTR2, CNBD2, CNBP, CNDP2, CNEP1R1, CNIH2, CNIH3, CNIH4, CNN2, CNNM2, CNNM4, CNOT1, CNOT10,
CNOT11, CNOT12, CNOT2, CNOT4, CNOT6, CNOT6L, CNOT7, CNOT8, CNOT9, CNP, CNPPD1, CNPY2, CNPY3, CNPY4, CNR1, CNST, CNTN4, CNTNAP2, CNTRL, CNTROB, COA1, COA4, COA5, COA6, COA6-AS1,
COA8, COASY, COG2, COG3, COG4, COG5, COG6, COG7, COG8, COIL, COL13A1, COL16A1, COL19A1, COL1A1, COL20A1, COL27A1, COL4A3, COL5A1, COL6A4P1, COL9A2, COL9A3, COLGALT1, COMMD1, COMMD10, COMMD2,
COMMD3, COMMD3-BMI1, COMMD4, COMMD5, COMMD6, COMMD7, COMMD8, COMMD9, COMT, COMTD1, COP1, COPA, COPB1, COPB2, COPB2-DT, COPE, COPG1, COPS2, COPS3, COPS4, COPS5, COPS6, COPS7A, COPS7B, COPS8,
COPS8-DT, COPS9, COPZ1, COPZ2, COQ10A, COQ10B, COQ2, COQ3, COQ4, COQ5, COQ6, COQ7, COQ7-DT, COQ8A, COQ9, CORO1A, CORO1B, CORO1C, CORO6, CORO7, CORO7-PAM16, COTL1, COX10, COX10-DT, COX11,
COX14, COX15, COX16, COX17, COX18, COX19, COX20, COX4I1, COX5A, COX5B, COX6A1, COX6B1, COX6C, COX7A2, COX7B, COX7C, COX7CP3, COX8A, COXFA4, COXFA4L2, COXFA4L3, CPAP, CPB2-AS1, CPD, CPEB2,
CPEB2-DT, CPEB3, CPEB4, CPLX1, CPNE1, CPNE8, CPOX, CPS1, CPSF1, CPSF2, CPSF3, CPSF4, CPSF6, CPSF7, CPT1C, CPT2, CPTP, CPVL, CR1, CR2, CRACR2A, CRACR2B, CRADD, CRAMP1, CRAT,
CRBN, CRCP, CREB1, CREB3, CREB3L1, CREB5, CREBBP, CREBL2, CREBRF, CREBZF, CREG1, CRELD1, CREM, CRHR1, CRIP1, CRIP3, CRIPT, CRK, CRKL, CRLF1, CRLF2, CRLF3, CRLS1, CRMP1, CROCC2,
CROCCP2, CROT, CRTC1, CRTC2, CRTC3-AS1, CRX, CRY2, CRYBB2P1, CRYGS, CRYZ, CRYZL1, CS, CSAD, CSDE1, CSE1L-DT, CSF1R, CSGALNACT2, CSGALNACT2-DT, CSHL1, CSK, CSKMT, CSMD3, CSNK1A1, CSNK1D, CSNK1E,
CSNK1G2, CSNK1G3, CSNK2A1, CSNK2B, CSPP1, CSRNP1, CSRNP2, CSRP1, CSRP1-AS1, CST7, CST9, CSTB, CSTF1, CSTF2T, CSTF3, CSTF3-DT, CSTPP1, CT66, CT75, CTB-30L5.1, CTBP1, CTBP1-DT, CTBS, CTC1, CTCF,
CTDNEP1, CTDSP1, CTDSP2, CTDSPL, CTDSPL2, CTF1, CTH, CTNNA1, CTNNA1-AS1, CTNNB1, CTNNBIP1, CTNND1, CTNS, CTPS1, CTR9, CTSA, CTSB, CTSC, CTSH, CTSS, CTSZ, CTU1, CTU2, CUEDC1, CUEDC2,
CUL1, CUL2, CUL3, CUL4A, CUL4B, CUL5, CUL7, CUL9, CUTC, CWC15, CWC22, CWC25, CWC27, CWF19L2, CXCR3, CXCR4, CXCR5, CXorf58, CXXC4, CXXC4-AS1, CXXC5, CYB561A3, CYB561D1, CYB561D2, CYB5A,
CYB5B, CYB5D1, CYB5D2, CYB5R4, CYB5R5, CYBA, CYBC1, CYBRD1, CYC1, CYCS, CYP1B1, CYP1B1-AS1, CYP20A1, CYP2E1, CYP46A1, CYP4V2, CYP51A1, CYP51A1-AS1, CYREN, CYRIA, CYRIB, CYS1, CYSRT1, CYTH1, CYTH2,
CYTIP, CYTOR, CZIB, CZIB-DT, DAAM1, DAB1, DACT3, DACT3-AS1, DAD1, DAG1, DAGLA, DAGLB, DALRD3, DANCR, DAP, DAP-DT, DAP3, DAPK3, DAPP1, DARS1, DARS1-AS1, DARS2, DAZAP1, DAZAP2, DBF4,
DBF4B, DBI, DBIL5P, DBNDD1, DBNDD2, DBNL, DBP, DBR1, DBT, DCAF1, DCAF11, DCAF16, DCAF17, DCAF5, DCAF6, DCAF7, DCAF8, DCAKD, DCBLD2, DCDC1, DCK, DCLRE1A, DCLRE1B, DCLRE1C, DCP1A,
DCP1B, DCP2, DCPH1, DCTD, DCTN1, DCTN2, DCTN3, DCTN4, DCTN5, DCTN6, DCTN6-DT, DCTPP1, DCUN1D2, DCUN1D3, DCUN1D5, DCXR, DCXR-DT, DDA1, DDAH2, DDB1, DDB2, DDHD1, DDHD1-DT, DDHD2, DDI2,
DDIAS, DDIT3, DDIT4, DDIT4-AS1, DDOST, DDR1, DDR2, DDX1, DDX10, DDX11, DDX11-AS1, DDX17, DDX18, DDX19A, DDX19A-DT, DDX19B, DDX20, DDX21, DDX23, DDX24, DDX25, DDX27, DDX39A, DDX39B, DDX39B-AS1,
DDX3X, DDX4, DDX41, DDX42, DDX46, DDX47, DDX49, DDX5, DDX50, DDX51, DDX52, DDX54, DDX55, DDX56, DDX59, DDX6, DDX60, DDX60L, DEAF1, DECR2, DEDD2, DEF6, DEF8, DEGS1, DELE1,
DENND10, DENND2B, DENND2C, DENND2D, DENND4A, DENND4B, DENND4C, DENND6A, DENND6A-DT, DENND6B, DENR, DEPDC1, DEPDC1B, DEPDC4, DEPDC5, DEPP1, DERA, DERL1, DERL2, DESI1, DESI2, DET1, DFFA, DFFB, DGAT1,
DGCR2, DGCR6L, DGKA, DGKE, DGKG, DGKZ, DGUOK, DHCR7, DHDDS, DHFR, DHFR2, DHH, DHODH, DHPS, DHRS1, DHRS12, DHRS13, DHRS4, DHRS4-AS1, DHRS7, DHRS7B, DHTKD1, DHX15, DHX16, DHX29,
DHX30, DHX33, DHX34, DHX35, DHX36, DHX37, DHX40, DHX57, DHX58, DHX8, DHX9, DIABLO, DIAPH1, DIAPH1-AS1, DIAPH2, DIAPH3, DICER1, DICER1-AS1, DIDO1, DIMT1, DIMT1P1, DIO2, DIP2A, DIP2B, DIPK2A,
DIS3, DIS3L, DIS3L-AS1, DIS3L2, DIXDC1, DKC1, DLAT, DLD, DLEU2, DLG2, DLG3, DLG3-AS1, DLG4, DLGAP1, DLGAP4, DLGAP4-AS1, DLGAP5, DLL1, DLL3, DLL4, DLST, DLX1, DMAC2, DMAC2L, DMAP1,
DMC1, DMGDH, DMTF1, DMTF1-AS1, DMWD, DMXL1, DNA2, DNAAF1, DNAAF10, DNAAF3, DNAAF5, DNAAF8, DNAH10, DNAH14, DNAH17, DNAH7, DNAI1, DNAI7, DNAJA1, DNAJA2, DNAJA2-DT, DNAJA3, DNAJB1, DNAJB11, DNAJB12,
DNAJB13, DNAJB14, DNAJB2, DNAJB4, DNAJB5, DNAJB5-DT, DNAJB6, DNAJB9, DNAJC1, DNAJC10, DNAJC11, DNAJC13, DNAJC16, DNAJC18, DNAJC19, DNAJC2, DNAJC24, DNAJC25, DNAJC25-GNG10, DNAJC27, DNAJC27-AS1, DNAJC28, DNAJC3, DNAJC3-DT, DNAJC30,
DNAJC4, DNAJC5, DNAJC7, DNAJC8, DNAJC9-AS1, DNAL4, DNASE1, DNASE1L3, DNASE2, DNLZ, DNM1, DNM1L, DNM2, DNMT1, DNMT3A, DNPH1, DNTTIP1, DNTTIP2, DOC2A, DOCK10, DOCK11, DOCK7-DT, DOCK8, DOHH, DOK3,
DOLK, DOLPP1, DOP1A, DOP1B, DORIP1, DOT1L, DPAGT1, DPCD, DPEP2, DPF1, DPF2, DPH1, DPH5, DPH5-DT, DPH6, DPH6-DT, DPH7, DPM1, DPM2, DPM3, DPP3, DPP7, DPP8, DPP9, DPY19L3,
DPY19L3-DT, DPY19L4, DPY30, DPYD, DPYSL2, DQX1, DR1, DRAM1, DRAM2, DRAP1, DRC10, DRC2, DRC3, DRC9, DRG1, DRG2, DROSHA, DSCC1, DSCR9, DSE, DSG2, DST, DSTYK, DTD1, DTD2,
DTHD1, DTL, DTNB, DTWD1, DTWD2, DTX1, DTX3L, DTX4, DTYMK, DUS1L, DUS2, DUS3L, DUS4L, DUSP1, DUSP10, DUSP11, DUSP12, DUSP13B, DUSP16, DUSP18, DUSP19, DUSP2, DUSP22, DUSP23, DUSP28,
DUSP3, DUSP4, DUSP5, DUT, DVL1, DVL2, DVL3, DXO, DYM, DYM-AS1, DYNC1H1, DYNC1I2, DYNC1LI1, DYNC1LI2, DYNC1LI2-DT, DYNC2H1, DYNC2I1, DYNC2I2, DYNC2LI1, DYNLL1, DYNLRB1, DYNLT1, DYNLT2B, DYRK1A, DYRK1B,
DYRK2, DYRK3, DYRK3-AS1, DYRK4, DYSF, DZANK1, DZIP3, E2F3, E2F4, E2F5, E2F7, E2F8, E4F1, EAF1, EAF2, EAPP, EARS2, EBAG9, EBF1, EBNA1BP2, EBP, EBPL, ECD, ECE1, ECE1-AS1,
ECE2, ECH1, ECHDC1, ECHDC2, ECPAS, ECSIT, ECT2, EDC3, EDC4, EDEM1, EDEM2, EDF1, EDN1, EDRF1, EDRF1-DT, EEA1, EED, EEF1A1, EEF1A1P23, EEF1AKMT1, EEF1AKMT2, EEF1AKMT3, EEF1B2, EEF1D, EEF1E1,
EEF1G, EEF2, EEF2K, EEFSEC, EFCAB13, EFCAB7, EFEMP2, EFHB, EFHC1, EFHD1, EFL1, EFNA1, EFNA3, EFNA5, EGLN2, EGLN3, EGOT, EGR1, EGR2, EGR3, EHBP1, EHBP1L1, EHD1, EHD3, EHD4,
EHHADH, EHMT1, EHMT2, EID2B, EIF1, EIF1AD, EIF1AY, EIF1B, EIF2A, EIF2AK1, EIF2AK3, EIF2AK3-DT, EIF2AK4, EIF2B1, EIF2B2, EIF2B3, EIF2B4, EIF2B5, EIF2D, EIF2S1, EIF2S3, EIF3A, EIF3B, EIF3D, EIF3E,
EIF3F, EIF3G, EIF3H, EIF3I, EIF3J, EIF3J-DT, EIF3K, EIF3L, EIF3M, EIF4A1, EIF4A2, EIF4A3, EIF4B, EIF4E, EIF4E2, EIF4EBP1, EIF4EBP2, EIF4ENIF1, EIF4G1, EIF4G2, EIF4G3, EIF4H, EIF5, EIF5A, EIF5B,
EIF6, EIPR1, ELAC1, ELAC2, ELAPOR1, ELAVL1, ELF1, ELF2, ELF3, ELK3, ELK4, ELL, ELL3, ELMO1, ELMO2, ELMOD3, ELOA, ELOA-AS1, ELOB, ELOC, ELOF1, ELOVL1, ELOVL6, ELP1, ELP2,
ELP3, ELP4, ELP5, ELP6, EMB, EMC1, EMC1-AS1, EMC10, EMC2, EMC3, EMC4, EMC6, EMC7, EMC8, EMC9, EME1, EME2, EMG1, EMG1-1, EMILIN2, EML2, EML4, EMP1, EMSY, EMSY-DT,
EMX1, EMX2, EMX2OS, ENC1, ENDOG, ENDOU, ENDOV, ENKD1, ENO1, ENO1-AS1, ENO3, ENOPH1, ENPP2, ENPP3, ENSG00000004866, ENSG00000063587, ENSG00000064489, ENSG00000100101, ENSG00000103472, ENSG00000105793, ENSG00000111780, ENSG00000111850, ENSG00000115239, ENSG00000116957, ENSG00000119812,
ENSG00000120709, ENSG00000122043, ENSG00000124224, ENSG00000124593, ENSG00000130703, ENSG00000133961, ENSG00000137843, ENSG00000139323, ENSG00000140650, ENSG00000141858, ENSG00000141979, ENSG00000142539, ENSG00000144455, ENSG00000144785, ENSG00000145979, ENSG00000148362, ENSG00000149557, ENSG00000151327, ENSG00000152926, ENSG00000154874, ENSG00000156273, ENSG00000158169, ENSG00000159216, ENSG00000159239, ENSG00000162840,
ENSG00000163156, ENSG00000164053, ENSG00000166848, ENSG00000167774, ENSG00000167807, ENSG00000168852, ENSG00000169084, ENSG00000169093, ENSG00000170919, ENSG00000171570, ENSG00000174840, ENSG00000176124, ENSG00000176882, ENSG00000176912, ENSG00000177337, ENSG00000177418, ENSG00000178882, ENSG00000179082, ENSG00000180385, ENSG00000181222, ENSG00000181227, ENSG00000181741, ENSG00000182057, ENSG00000182109, ENSG00000182621
